NAD-dependent protein deacetylase activity (GO:0034979)
Mus musculus, miEAA, GO Annotations indirect mature

microRNAs (14):
- mmu-miR-1192
- mmu-miR-138-5p
- mmu-miR-146b-5p
- mmu-miR-195a-5p
- mmu-miR-199a-5p
- mmu-miR-200a-3p
- mmu-miR-204-5p
- mmu-miR-217-5p
- mmu-miR-22-3p
- mmu-miR-29b-3p
- mmu-miR-34a-5p
- mmu-miR-495-3p
- mmu-miR-7b-5p
- mmu-miR-9-5p
